Protein Synthesis: Leucine
Homo sapiens, SMPDB, Enrichment Map gene sets

Identifier: SMP0111873

Genes (80):
- FAU (FAU ubiquitin like and ribosomal protein S30 fusion)
- LARS1 (leucyl-tRNA synthetase 1)
- RACK1 (receptor for activated C kinase 1)
- RPL10 (ribosomal protein L10)
- RPL10A (ribosomal protein L10a)
- RPL11 (ribosomal protein L11)
- RPL12 (ribosomal protein L12)
- RPL13 (ribosomal protein L13)
- RPL13A (ribosomal protein L13a)
- RPL14 (ribosomal protein L14)
- RPL15 (ribosomal protein L15)
- RPL17 (ribosomal protein L17)
- RPL18 (ribosomal protein L18)
- RPL18A (ribosomal protein L18a)
- RPL19 (ribosomal protein L19)
- RPL21 (ribosomal protein L21)
- RPL22 (ribosomal protein L22)
- RPL23 (ribosomal protein L23)
- RPL23A (ribosomal protein L23a)
- RPL24 (ribosomal protein L24)
- RPL26 (ribosomal protein L26)
- RPL27 (ribosomal protein L27)
- RPL27A (ribosomal protein L27a)
- RPL28 (ribosomal protein L28)
- RPL29 (ribosomal protein L29)
- RPL3 (ribosomal protein L3)
- RPL30 (ribosomal protein L30)
- RPL31 (ribosomal protein L31)
- RPL32 (ribosomal protein L32)
- RPL34 (ribosomal protein L34)
- RPL35 (ribosomal protein L35)
- RPL35A (ribosomal protein L35a)
- RPL36 (ribosomal protein L36)
- RPL36A (ribosomal protein L36a)
- RPL37 (ribosomal protein L37)
- RPL37A (ribosomal protein L37a)
- RPL38 (ribosomal protein L38)
- RPL39 (ribosomal protein L39)
- RPL4 (ribosomal protein L4)
- RPL41 (ribosomal protein L41)
- RPL5 (ribosomal protein L5)
- RPL6 (ribosomal protein L6)
- RPL7 (ribosomal protein L7)
- RPL7A (ribosomal protein L7a)
- RPL8 (ribosomal protein L8)
- RPL9P8 (ribosomal protein L9 pseudogene 8)
- RPLP0 (ribosomal protein lateral stalk subunit P0)
- RPLP1 (ribosomal protein lateral stalk subunit P1)
- RPLP2 (ribosomal protein lateral stalk subunit P2)
- RPS10 (ribosomal protein S10)
- RPS11 (ribosomal protein S11)
- RPS12 (ribosomal protein S12)
- RPS13 (ribosomal protein S13)
- RPS14 (ribosomal protein S14)
- RPS15 (ribosomal protein S15)
- RPS15A (ribosomal protein S15a)
- RPS16 (ribosomal protein S16)
- RPS17 (ribosomal protein S17)
- RPS18 (ribosomal protein S18)
- RPS19 (ribosomal protein S19)
- RPS2 (ribosomal protein S2)
- RPS20 (ribosomal protein S20)
- RPS21 (ribosomal protein S21)
- RPS23 (ribosomal protein S23)
- RPS24 (ribosomal protein S24)
- RPS25 (ribosomal protein S25)
- RPS26 (ribosomal protein S26)
- RPS27 (ribosomal protein S27)
- RPS28 (ribosomal protein S28)
- RPS29 (ribosomal protein S29)
- RPS3 (ribosomal protein S3)
- RPS3A (ribosomal protein S3A)
- RPS4X (ribosomal protein S4 X-linked)
- RPS5 (ribosomal protein S5)
- RPS6 (ribosomal protein S6)
- RPS7 (ribosomal protein S7)
- RPS8 (ribosomal protein S8)
- RPS9 (ribosomal protein S9)
- RPSA (ribosomal protein SA)
- UBA52 (ubiquitin A-52 residue ribosomal protein fusion product 1)
